Gene set: snoRNA binding (GO:0030515)
Species: Caenorhabditis elegans
Database: WormEnrichr library GO Molecular Function GeneRIF Predicted zscore
Set type: genes predicted for the term from their co-expression with genes already linked to it

Genes (200):
aap-1, adr-1, ain-1, ain-2, ani-1, apc-1, apc-17, apr-1, arrd-1, attf-2, atz-1, bath-11, bath-14, bath-9, baz-2, bet-2, bltp-2, bmk-1, brc-1, brf-1, C06A5.3, C06E1.9, C07D10.5, C18H2.2, C35E7.5,
C39B5.2, C50F2.2, cam-1, capg-1, cars-2, catp-8, cav-1, cbp-1, cbpl-1, cdc-14, cdc-25.2, cdc-5L, cdl-1, cec-5, cec-8, ced-4, ced-9, chd-3, chd-7, chdp-1, cht-1, citk-2, clsp-1, cnt-2, coh-1,
csk-1, cyk-4, dao-5, dcr-1, die-1, dnc-1, dog-1, dpy-26, dpy-27, drh-3, ebax-1, EEED8.15, efl-3, egl-27, ekl-4, elof-1, emb-30, emb-5, epn-1, F09C8.2, F13H8.2, F25G6.1, F33E2.5, F46H5.4, F48E3.6,
F53B3.5, F56G4.6, F57C9.4, fbxa-117, fbxa-203, fbxc-51, gei-4, gfl-1, hcp-6, hel-1, him-1, his-24, hmg-11, hmp-1, hrde-4, hrpa-1, hrpr-1, htz-1, igcm-3, inx-2, inx-3, jmjd-1.2, K04B12.2, K06B9.4, K07F5.14,
K10C3.4, kle-2, knl-2, let-418, let-502, let-526, let-716, lnp-1, lsy-12, lsy-22, M01E11.1, mbk-2, mdt-27, mel-11, mes-3, mes-4, met-2, mig-38, mtcu-2, mtm-1, mtr-4, nfi-1, nol-10, nol-58, nra-3,
nrd-1, nrde-1, nrde-2, nurf-1, paxt-1, pbrm-1, penr-1, pig-1, pis-1, pola-1, polq-1, pot-1, pqn-21, pqn-59, pro-1, prp-8, puf-12, pxd-1, R02F2.7, R05F9.9, rbr-2, rgr-1, rig-4, rpoa-2, rrf-3,
scc-1, scc-3, sftb-1, skr-21, smc-4, smc-5, smc-6, snpc-4, spdl-1, spk-1, spr-5, spt-5, sur-2, swsn-1, swsn-4, swsn-6, swsn-7, sys-1, T09B4.5, T23C6.4, T24B8.3, T26C12.3, tam-1, tbck-1, teg-4,
thoc-2, toe-1, top-2, tres-1, trr-1, ttc-17, unc-40, unc-84, usp-48, utp-20, W05H9.4, W06A11.4, wnk-1, xnp-1, xpo-1, Y119C1A.1, Y42H9AR.4, Y49F6C.2, Y71H2B.11, Y77E11A.23, Y82E9BR.17, zip-7, ZK1053.4, ZK1127.5, ztf-8
